regulation of phosphoprotein phosphatase activity
Homo sapiens, Harmonizome dataset GO Biological Process Annotations 2015

Any process that modulates the frequency, rate or extent of phosphoprotein phosphatase activity, the catalysis of the hydrolysis of phosphate from a phosphoprotein. (Gene Ontology, GO_0043666)

Link: http://amigo.geneontology.org/amigo/term/GO:0043666
Set type: biological process

Genes (28):
HSP90B1, ITGA1, PTPA, NCKAP1L, MAGI2, PDGFRB, JAK2, CD300A, OAZ3, CMYA5, FKBP1A, MASTL, HTT, VRK3, PPP4R4, DRD2, PPP1R2, FKBP1B, PPP6R1, TIPRL, PPP1R15A, NUAK1, CRY2, AKAP6, AGTR2,
PPP6R3, PPP1R12A, TSC1
